AMELX (Homo sapiens): relations recorded in curated interaction databases

AMELX interacts with ATF2 (BIND) [PMID 15546613]; CTCF (BIND) [PMID 15669143]; E2F1 (BIND) [PMID 11799066, 11799067]; E2F2 (BIND) [PMID 11799066]; E2F3 (BIND) [PMID 11799066]; E2F4 (BIND) [PMID 11799066, 11799067, 15525513, 15782160]; H3-3A (BIND) [PMID 15669143]; H3-3B (BIND) [PMID 15669143]; JUN (BIND) [PMID 15546613]; POLR2A (BIND) [PMID 15899964]; RBL1 (BIND) [PMID 11799066]; RBL2 (BIND) [PMID 11799066, 15525513]; TAF1 (BIND) [PMID 15899964].